response to zinc ion (GO:0010043)
Danio rerio, FishEnrichr library GO Biological Process 2018

Set type: genes annotated to a Gene Ontology biological process

Genes (12):
mtf1, crip1, slc39a10, slc39a3, slc30a4, slc30a1a, slc30a2, glra1, hvcn1, mt2, slc30a8, slc30a5
